# increased urine glycosaminoglycan level

Organism: Mus musculus
Source: Mouse Genome Informatics, Mammalian Phenotype annotations of single-gene genotypes

greater in the amount of glycosaminoglycan in the urine, including chondroitin sulfate, dermatan sulfate, keratan sulfate, heparin sulfate, heparin, and/or hyaluronan and other long unbranched polysaccharides consisting of a repeating disaccharide unit

Genes whose perturbation gives this phenotype (6):
- Arsb (arylsulfatase B): Arsb<tm1Cptr>/Arsb<tm1Cptr> PMID:8710849
- Esr2 (estrogen receptor 2 (beta)): Esr2<tm1Unc>/Esr2<tm1Unc> PMID:17522255
- Galns (galactosamine (N-acetyl)-6-sulfatase): Galns<tm1Toma>/Galns<tm1Toma> PMID:14583446
- Gusb (glucuronidase, beta): Gusb<tm1Sly>/Gusb<tm1Sly> PMID:12403825; Gusb<tm2Sly>/Gusb<tm2Sly> PMID:12403825; Gusb<tm3Sly>/Gusb<tm3Sly> PMID:12403825; 1 more
- Ids (iduronate 2-sulfatase): Ids<tm1Muen>/Y PMID:17876721; Ids<tm1Dkji>/Y PMID:20652491
- Idua (iduronidase, alpha-L): Idua<tm1Clk>/Idua<tm1Clk> PMID:9097952; Idua<tm1Clk>/Idua<tm1Clk> PMID:18022143; Idua<tm1.1Kmke>/Idua<tm1.1Kmke> PMID:19751987

Identifier: MP:0011473
Synonyms: increased urine GAG level; increased urine mucopolysaccharide level; mucopolysacchariduria
Parent terms: is a abnormal urine glycosaminoglycan level
